GO term: rRNA modification
Species: Candida albicans SC5314
Database: Gene Ontology annotations
Description: The covalent alteration of one or more nucleotides within an rRNA molecule to produce an rRNA molecule with a sequence that differs from that coded genetically.
Identifier: GO:0000154
Parent terms: is a rRNA processing; is a RNA modification
Child terms with annotated genes: rRNA pseudouridine synthesis (7); rRNA methylation (12); rRNA acetylation (1)
Aspect: biological process
Evidence codes: IBA biological aspect of ancestor

Genes annotated directly (1):
- CAALFM_C204820WA (uncharacterized protein): involved in, IBA

Further genes annotated to more specific terms (19):
CAALFM_C110620WA, CAALFM_CR02030CA, NEP1, CAALFM_C107570CA, SNR52, CAALFM_C602250WA, DIM1, CAALFM_C406950WA, NOP10, BUD23, CAALFM_C305860CA, SPB1, CAALFM_CR10260WA, GAR1, CAALFM_CR04170WA, RIB2, NOP1, CAALFM_CR04240CA, NHP2
